Disease: Neurodevelopmental Disorder and Language Delay with or Without Structural Brain Abnormalities
Species: Rattus norvegicus
Database: Rat Genome Database disease ontology annotations
Description: Neurodevelopmental disorder and language delay with or without structural brain abnormalities (NEDLBA) is characterized by global developmental delay apparent from infancy. The phenotype is highly variable: patients may have hypotonia, behavioral abnormalities, and abnormalities on brain imaging, including enlarged ventricles, thin corpus callosum, and sometimes small brainstem. Many develop seizures, sometimes refractory, and some may have nonspecific dysmorphic features. Intellectual impairment can vary from mild to profound, and some patients may benefit from special education and respond well to speech therapy. NEDLBA is caused by heterozygous mutation in the PPP2CA gene on chromosome 5q31. (OMIM)
Identifier: DOID:9006344
Synonyms: HJS3; Houge-Janssens syndrome 3; NEDLBA
Parent terms: is a Language Development Disorders; is a Nervous System Malformations; is a Houge-Janssens Syndrome
Evidence codes: ISO sequence orthology

Genes annotated directly (1):
- Ppp2ca (protein phosphatase 2 catalytic subunit alpha): ISO from OMIM; ISO from ClinVar PMID:25741868
